microRNA set: mir-3572
Organism: Mus musculus
Source: miEAA, miRBase Family precursor

microRNAs (1):
mmu-mir-3572
